# NFKB1 (nuclear factor kappa B subunit 1)

Organism: Homo sapiens
Source: ChEA3 tissue library, heart
Content: genes co-expressed with the factor in samples of this tissue

Co-expressed genes (300):
MBD2, CCDC47, TANK, WASHC3, TDRD7, CCDC158, IL36R, PSAP, RAD51C, TRIM21, BECN1, ZNF222, IFT54, OPTN, MSL3, CPQ, NSMCE2, CHURC1, RP11-793H13.10, ENOX1, ARPC4-TTLL3, ZNF846, MTM1, ZNF622, PSME1,
INTS9, TTC13, NEK11, AC084219.2, BIVM-ERCC5, KRABD1, UBE3C, TSLIG2, ZNF18, EAF2, RNF149, CEP19, ZFYVE21, FLT3LG, LYG1, IL15, CCDC62, TSKS, C1orf54, COP1, ARHGAP25, ZNF143, RMC1, TTC21A, CXCL3,
PRIMPOL, MAT2B, MIER1, INMT-MINDY4, TMEM255B, RNF135, PPP1R21, IFT46, LRP5L, C8G, ZFP69, MCF2, PIWIL4, FAM149A, DCAF6, SLC25A3, PFN4, TRAPPC13, TSNAXIP1, UBE2F, DNAJC24, CFAP161, KIF19, ZMYND15, ZNF461,
CTD-2027I19.2, INTS8, CYP7B1, ZHX1-C8orf76, PPP1R36, STX4, ZCWPW1, LHX9, ETFDH, CXCL10, MTMR14, PARP6, TOR1AIP1, PEX3, CRACR2A, FCRL1, RNF130, GOSR2, EIF1, CATSPER3, ACAD11, SLC4A1AP, CRTAM, CD81, RABGEF1,
COX7A1, AC002985.3, WDR25, NUDT6, PRRG2, AC008074.1, HCST, ZIM2, S100A2, ANKDD1A, P2RX4, AGMO, FAM114A2, LIX1L, CNTN2, UPF2, ALKBH3, IGHV5-51, ZFP91-CNTF, RP11-343C2.11, RAP1A, CEACAM21, ELL3, PMF1-BGLAP, CHURC1-FNTB,
SHLD1, SKAP1, WDR49, RUNDC3B, USP40, CD247, IGLV8-61, GDPD1, AIMP1, LRRC23, RTF2, NPM2, TREM2, ARNT, TRMT2B, CD3E, DNAAF11, VWA3A, KLHDC1, CNRIP1, RNASEH2B, CSDE1, RP1-101G11.2, TSEN2P1, LRRC34,
TMEM217, TXNRD3, TFB2M, ANGPTL5, AQP7P3, RABEP1, PACRGL, ATOX1, NOX3, GET3, MRPS22, LRRC27, PEX11G, UFSP2, PNPO, RBM34, LY86, HDAC8, DTX2P1, NSMAF, RP11-1012A1.4, ELP3, EHF, S100A6, SLC25A32,
C10orf95, ZNF234, FAM13C, EXOC3L4, PARD6A, CRYZ, ZNF2, MON1A, SCFD2, COX7A2, CCDC159, PNPLA4, CAPN14, DPEP2, RASGRP4, VAV1, VIP, UBR2, FAM81B, QNG1, FAM13B, MUSK, DDX24, RECQL, MCOLN1,
CTSF, CES1P1, EBNA1BP2, ZNF34, USP48, HYI, CDC27, THUMPD2, PUS10, HFE, ZNF576, MAP7D1, IRAK4, DHRS12, HEXIM2, TRIM4, ZNF346, GNL3L, MAGOH, SYBU, STRN3, TMEM131L, PRMT2, ZFP1, SLC10A7,
RP5-874C20.8, MLH1, MTIF3, PSME3, TCEANC, ZNF229, NFKBIA, ZNF182, B3GALNT2, FRRS1, ASB14, SCGB2B2, ZNF707, CA9, FAH, ADAMTS7P1, COG2, PAM, NUB1, PSEN2, MILR1, MYRIP, TRIM63, UTP15, UBE2M,
FSAF1, P2RX5, TDRD1, AKAP8, ATG16L1, AURKC, HEATR5B, DNAJA2, ZNF653, LIMCH1, ZDHHC1, SLC49A3, CFAP36, EFHB, CATSPERT, NOP10, SPIN2B, CAST, PTPN7, SLC16A4, CRACDL, SLC15A1, ABHD6, INO80B, CTNNBL1,
TYROBP, CASP4, CCDC167, IL20RA, PTS, SERPINB1, UQCRC1, SUPV3L1, ZNF221, TMEM63C, CORO2B, KIAA0319L, SETD3, VILL, PLA2G12B, ZFAND4, TMEM234, ZNF343, TBC1D10C, ALKBH8, IL18RAP, RBAK-RBAKDN, MPP1, WDR47, ZNF76
